RNF183
Homo sapiens, miEAA, miRTarBase mature

microRNAs (3):
hsa-miR-335-5p, hsa-miR-374b-3p, hsa-miR-7-5p
